Compound: trientine
Species: Homo sapiens
Database: DrugCentral

Targets (11):
- CA4 (carbonic anhydrase 4): pKi 4.46; enzyme
- CA12 (carbonic anhydrase 12): pKi 4.24; enzyme
- CA2 (carbonic anhydrase 2): pKi 4.19; enzyme
- CA1 (carbonic anhydrase 1): pKi 4; enzyme
- CA3 (carbonic anhydrase 3): pKi 4.32; enzyme
- CA5B (carbonic anhydrase 5B): pKi 4.31; enzyme
- CA9 (carbonic anhydrase 9): pKi 4.41; enzyme
- CA7 (carbonic anhydrase 7): pKi 4.35; enzyme
- CA5A (carbonic anhydrase 5A): pKi 4.42; enzyme
- CA14 (carbonic anhydrase 14): pKi 4.92; enzyme
- CA6 (carbonic anhydrase 6): pKi 4.37; enzyme
